Organism: Caenorhabditis elegans
Source: WormEnrichr library PPI Hubs BioGRID 2018
Set type: interaction partners of the named gene

Genes (11):
scrm-2, gsy-1, pdhb-1, K10D3.4, rga-1, flh-1, nhr-111, T21B6.3, C56C10.7, inso-1, ZC123.1

Set: sdz-38
